Curated Gene Ontology annotations of one organism
Evidence codes: ISS sequence or structural similarity

host cell cytoplasm (cellular component, GO:0030430)
- P27957 (Genome polyprotein): located in, ISS

host cell endoplasmic reticulum membrane (cellular component, GO:0044167)
- P27957: located in, ISS

host cell lipid droplet (cellular component, GO:0044186)
- P27957: located in, ISS

host cell mitochondrial membrane (cellular component, GO:0044191)
- P27957: located in, ISS

host cell nucleus (cellular component, GO:0042025)
- P27957: located in, ISS

Organism: Hepatitis C virus (isolate TH)
